Organism: Canis lupus familiaris
Source: Gene Ontology annotations
Aspect: biological process
Evidence codes: IEA electronic annotation

Genes annotated directly (1):
- TCF25 (transcription factor 25): involved in, IEA

Further genes annotated to more specific terms (3):
- GABARAP (GABA type A receptor-associated protein)
- TRIM44 (tripartite motif containing 44)
- BIRC2 (baculoviral IAP repeat containing 2)

GO term: regulation of protein K48-linked ubiquitination
Any process that modulates the rate, frequency or extent of protein K-48-linked ubiquitination, a protein ubiquitination process in which a polymer of ubiquitin, formed by linkages between lysine residues at position 48 of the ubiquitin monomers, is added to a protein. K48-linked ubiquitination targets the substrate protein for degradation.
Identifier: GO:0061945
Parent terms: is a regulation of protein polyubiquitination
Regulates: regulates protein K48-linked ubiquitination
Child terms with annotated genes: negative regulation of protein K48-linked ubiquitination (1); positive regulation of protein K48-linked ubiquitination (2)
